TG(24:1(15Z)/20:5(5Z,8Z,11Z,14Z,17Z)/20:4(8Z,11Z,14Z,17Z))
Homo sapiens, Harmonizome dataset HMDB Metabolites of Enzymes

Link: http://www.hmdb.ca/metabolites/HMDB52344
Set type: metabolite
Association: protein-metabolite associations by manual literature curation
Measurement: association by literature curation

Genes (34):
- PNPLA4 (patatin like domain 4, phospholipase and triacylglycerol lipase)
- SLC27A1 (solute carrier family 27 member 1)
- MOGAT2 (monoacylglycerol O-acyltransferase 2)
- LIPG (lipase G, endothelial type)
- APOA5 (apolipoprotein A5)
- CPT2 (carnitine palmitoyltransferase 2)
- APOC3 (apolipoprotein C3)
- CETP (cholesteryl ester transfer protein)
- MTTP (microsomal triglyceride transfer protein)
- CD36 (CD36 molecule (CD36 blood group))
- DGAT1 (diacylglycerol O-acyltransferase 1)
- MOGAT1 (monoacylglycerol O-acyltransferase 1)
- PLB1 (phospholipase B1)
- CEL (carboxyl ester lipase)
- APOB (apolipoprotein B)
- LIPF (lipase F, gastric type)
- P4HB (prolyl 4-hydroxylase subunit beta)
- DGAT2 (diacylglycerol O-acyltransferase 2)
- APOA1 (apolipoprotein A1)
- APOE (apolipoprotein E)
- PNLIP (pancreatic lipase)
- APOA4 (apolipoprotein A4)
- PNLIPRP2 (pancreatic lipase related protein 2 (gene/pseudogene))
- MGLL (monoglyceride lipase)
- CPT1B (carnitine palmitoyltransferase 1B)
- LIPA (lipase A, lysosomal acid type)
- CPT1A (carnitine palmitoyltransferase 1A)
- PNLIPRP1 (pancreatic lipase related protein 1)
- LPL (lipoprotein lipase)
- PNPLA3 (patatin like domain 3, 1-acylglycerol-3-phosphate O-acyltransferase)
- LIPE (lipase E, hormone sensitive type)
- LIPC (lipase C, hepatic type)
- CES1 (carboxylesterase 1)
- MOGAT3 (monoacylglycerol O-acyltransferase 3)
